negative regulation of cardioblast proliferation
Homo sapiens, Gene Ontology annotations

Any process that stops, prevents or reduces the frequency, rate or extent of cardioblast proliferation.

Identifier: GO:1905061
Synonyms: down regulation of cardioblast proliferation; down-regulation of cardioblast proliferation; downregulation of cardioblast proliferation
Parent terms: is a regulation of cardioblast proliferation; is a negative regulation of cell proliferation involved in heart morphogenesis
Regulates: negatively regulates cardioblast proliferation
Aspect: biological process
Evidence codes: ISS sequence or structural similarity

Genes annotated directly (1):
- MIR20A (microRNA 20a): involved in, ISS
